# PPP2R5C

Organism: Homo sapiens
Source: miEAA, NPInter precursor

microRNAs (2):
hsa-mir-181c, hsa-mir-181d
